GO term: mitotic centrosome separation
Species: Xenopus tropicalis
Database: Gene Ontology annotations
Description: Separation of duplicated centrosome components at the beginning of mitosis. The centriole pair within each centrosome becomes part of a separate microtubule organizing center that nucleates a radial array of microtubules called an aster. The two asters move to opposite sides of the nucleus to form the two poles of the mitotic spindle.
Identifier: GO:0007100
Parent terms: is a centrosome separation; is a mitotic cell cycle process; part of mitotic nuclear division
Aspect: biological process
Evidence codes: IBA biological aspect of ancestor; IEA electronic annotation

Genes annotated directly (3):
- aurka (aurora kinase A): acts upstream of or within, IEA
- nde1 (nudE neurodevelopment protein 1): involved in, IBA
- ndel1 (nudE neurodevelopment protein 1 like 1): involved in, IBA
